# PMID27998201-Compound-9

Organism: Homo sapiens
Source: DGIdb

Targets (4):
- CTSB (cathepsin B): TTD
- CTSK (cathepsin K): TTD
- CTSL (cathepsin L): TTD
- CTSS (cathepsin S): TTD
